# TG(18:1(9Z)/20:0/20:1(11Z))[iso6]

Organism: Homo sapiens
Source: Harmonizome dataset HMDB Metabolites of Enzymes
Set type: metabolite
Association: protein-metabolite associations by manual literature curation
Measurement: association by literature curation

Genes (30):
- APOC2 (apolipoprotein C2)
- CEL (carboxyl ester lipase)
- CES1 (carboxylesterase 1)
- CPT1A (carnitine palmitoyltransferase 1A)
- CPT1B (carnitine palmitoyltransferase 1B)
- CPT2 (carnitine palmitoyltransferase 2)
- DGAT1 (diacylglycerol O-acyltransferase 1)
- DGAT2 (diacylglycerol O-acyltransferase 2)
- GPAT3 (glycerol-3-phosphate acyltransferase 3)
- LIPA (lipase A, lysosomal acid type)
- LIPC (lipase C, hepatic type)
- LIPE (lipase E, hormone sensitive type)
- LIPF (lipase F, gastric type)
- LIPG (lipase G, endothelial type)
- LPL (lipoprotein lipase)
- MGLL (monoglyceride lipase)
- MOGAT1 (monoacylglycerol O-acyltransferase 1)
- MOGAT2 (monoacylglycerol O-acyltransferase 2)
- MOGAT3 (monoacylglycerol O-acyltransferase 3)
- MTTP (microsomal triglyceride transfer protein)
- P4HB (prolyl 4-hydroxylase subunit beta)
- PLB1 (phospholipase B1)
- PLIN4 (perilipin 4)
- PNLIP (pancreatic lipase)
- PNLIPRP1 (pancreatic lipase related protein 1)
- PNLIPRP2 (pancreatic lipase related protein 2 (gene/pseudogene))
- PNLIPRP3 (pancreatic lipase related protein 3)
- PNPLA2 (patatin like domain 2, triacylglycerol lipase)
- PNPLA3 (patatin like domain 3, 1-acylglycerol-3-phosphate O-acyltransferase)
- PNPLA4 (patatin like domain 4, phospholipase and triacylglycerol lipase)

Link: http://www.hmdb.ca/metabolites/HMDB05450
